chr24 3335097 3360905
Gallus gallus, miEAA, miRBase Cluster precursor

microRNAs (4):
- gga-let-7a-2
- gga-mir-100
- gga-mir-125b-1
- gga-mir-6675
